Transcription factor: fru (fruitless)
Species: Drosophila melanogaster
Database: TFLink, small- and large-scale evidence

Targets (37):
CG3226, sti, CG32019-RC, Graf, CG13018, sut3, Asator, Indy, CG42724, CG10286, bt-RA, Cdc7, Ptx1, CG3277, CG42495, mrt, cnn, Golgin97, conv, CG32019-RD, bt, CG31367-RA, Trp1-RB, CG13016, Trp1,
mt:ND5, CG43293, CG4497, D19B, mRpL3, zf30C, CG9663, Mad, gro, tral, asl, elav
